PMC4033189-elife02200s002.xlsx-Up In Menendez U2OS 223-Unnamed 5
Homo sapiens, Enrichr library Rummagene signatures

Study: PMC4033189
Set type: gene sets mined from supplementary tables of open-access papers
Resource: https://rummagene.com/

Labelled up (50):
ADGRL3 AGAP1 APBB2 ARHGAP18 ARSI ATAD2 BNC2 CDC27 CRISPLD1 E2F8 EMP1 EPHA5 FOXP1 GPHN GPR137C GSK3B IL17RB IMPA2 KIF15 KLHL13 LDLRAD4 LMNB1 MAP3K20 MBOAT1 MCM5
MELK MID1 NAV3 NCAPD2 NEGR1 NF2 NMU NOX4 OLFML2A PDLIM1 PRICKLE1 RASAL2 RFX3 RSPO3 RTKN2 SEMA3E SLC1A3 SLC2A12 ST6GALNAC3 ST6GALNAC5 THSD7B TMEM100 TPD52 ZNF367 ZNF608
